Regulator: Zfp42 (zinc finger protein 42)
Species: Mus musculus
Database: RegNetwork

Targets (18):
Dpf2, Esrrb, Ewsr1, Nacc1, Nr0b1, Pou5f1, Prmt1, Rai14, Rlim, Rnf2, Slc8a1, Smarcad1, Smarcc1, Trim28, Tsix, Wapl, Wdr18, Yy1
